Organism: Homo sapiens
Source: Gene Ontology annotations
Aspect: biological process
Evidence codes: IEA electronic annotation; ISS sequence or structural similarity

Genes annotated directly (2):
- PHOX2A (paired like homeobox 2A): involved in, IEA
- TFAP2A (transcription factor AP-2 alpha): involved in, ISS

GO term: oculomotor nerve formation
The process that gives rise to the oculomotor nerve. This process pertains to the initial formation of a structure from unspecified parts. This motor nerve innervates all extraocular muscles except the superior oblique and the lateral rectus muscles. The superior division supplies the levator palpebrae superioris and superior rectus muscles. The inferior division supplies the medial rectus, inferior rectus and inferior oblique muscles. This nerve also innervates the striated muscles of the eyelid. Pupillary constriction and lens movement are mediated by this nerve for near vision. In the orbit the inferior division sends branches that enter the ciliary ganglion where they form functional contacts (synapses) with the ganglion cells. The ganglion cells send nerve fibers into the back of the eye where they travel to ultimately innervate the ciliary muscle and the constrictor pupillae muscle.
Identifier: GO:0021623
Parent terms: is a cranial nerve formation; part of oculomotor nerve morphogenesis
